GO term: DNA methylation-dependent constitutive heterochromatin formation
Species: Sus scrofa
Database: Gene Ontology annotations
Description: Formation of constitutive heterochromatin by a pathway that includes methylation of genomic DNA such as CpG islands.
Identifier: GO:0006346
Synonyms: DNA methylation-dependent heterochromatin assembly; DNA methylation-dependent heterochromatin formation
Parent terms: is a constitutive heterochromatin formation
Child terms with annotated genes: gene silencing by piRNA-directed DNA methylation (10)
Aspect: biological process
Evidence codes: IBA biological aspect of ancestor; IEA electronic annotation

Genes annotated directly: involved in, IEA (12):
- DNMT3A (DNA methyltransferase 3 alpha)
- ZNF304 (zinc finger protein 304)
- BEND3 (BEN domain containing 3)
- DNMT1 (DNA methyltransferase 1)
- MBD2 (methyl-CpG binding domain protein 2)
- PPM1D (protein phosphatase, Mg2+/Mn2+ dependent 1D)
- ATF7IP (activating transcription factor 7 interacting protein)
- SETDB1 (SET domain bifurcated histone lysine methyltransferase 1)
- DNMT3L (DNA methyltransferase 3 like)
- TRIM28 (tripartite motif containing 28)
- SMARCA5 (SWI/SNF related, matrix associated, actin dependent regulator of chromatin, subfamily a, member 5)
- EHMT2 (euchromatic histone lysine methyltransferase 2)

Genes annotated directly: involved in, IBA (5):
- A0A5G2QN49
- MBD1 (methyl-CpG binding domain protein 1)
- SUZ12 (SUZ12 polycomb repressive complex 2 subunit)
- MBD3 (methyl-CpG binding domain protein 3)
- HELLS (helicase, lymphoid specific)

Further genes annotated to more specific terms (8):
- TDRD9 (tudor domain containing 9)
- TDRD1 (tudor domain containing 1)
- DDX4 (DEAD-box helicase 4)
- FKBP6 (FKBP prolyl isomerase family member 6 (inactive))
- PIWIL2 (piwi like RNA-mediated gene silencing 2)
- SPOCD1 (SPOC domain containing 1)
- TDRD5 (tudor domain containing 5)
- C6H19orf84 (chromosome 6 C19orf84 homolog)
